Organism: Homo sapiens
Source: ChEA3 tissue library, circulatory
Content: genes co-expressed with the factor in samples of this tissue

Co-expressed genes (300):
ABI3, HOXA6, HOXA7, EFNA4, LIMD2, B3GNT8, HOXB6, CCNJL, HOXA10, TACSTD2, PRR29, ICAM2, HOXB8, SLC45A3, SYCE1L, HOXA9, RHPN1, GRAP, PRRG2, HOXB4, EPHB2, HOXD4, FRAT1, HOXD8, TSPAN15,
TMEM255B, ZFYVE19, JUP, KANK3, MAP4K2, ARHGEF15, LYL1, HPCAL1, SIPA1, NUDT14, SH2D3C, OPRL1, HOXA4, CDH24, HID1, INKA1, DIPK2B, TDRD10, APLN, ARSL, NINL, TXNRD2, FAM171A2, MTA1, TRIM47,
GPR162, HSD17B14, HOXB3, RGS19, PRKAR1B, C17orf67, FRAT2, AC009336.19, ESAM, CCM2L, GGA3, PLXND1, ARAP3, MAP3K11, XRCC1, ZNF775, SHC2, FHOD1, MYLK2, ANKRD13B, ZNF524, SLC16A13, EPS8L1, FAM43A, SEMA6B,
GBGT1, CCDC188, SLC4A11, HOXA11, HSPA12B, MAPK12, ARVCF, SLC29A1, TEPSIN, GNB3, SEMA3F, CRIP2, TRPV4, AK1, LRRC3, BORCS6, RP13-104F24.3, TRIM65, TOP3B, GPAA1P2, LRRC20, SAMD10, PLAAT1, TMEM25, RASIP1,
TAMALIN, BCAR1, SDCBP2, RGL2, ROM1, CPSF1, MED24, CALML4, CCDC159, PLEKHG4, BBC3, CLEC4GP1, PLD2, ZNF581, C1orf35, AGAP3, PRICKLE4, DMTN, VILL, HOXA1, SLC25A29, NRARP, PKN3, ZNF358, PIAS4,
SHROOM2, VSIG2, SSBP4, TCF3, ZSCAN16, CDC42EP5, GNAI2, CTA-963H5.5, CRACR2B, SCARF1, NBEAL2, DGKZ, THEM6, CDH5, C1QTNF5, UBTD1, TIPE1, FBXL19, SLC25A35, RAB15, UBALD2, EFNA3, CARD10, MIF4GD, TCF15,
TAFAZZIN, MARCKSL1, TM7SF2, MYL6B, DIPK1B, SPAAR, NOS1AP, PPOX, C1orf226, NRGN, FIGNL2, CASKIN2, ECSCR, HOXB5, ADGRG1, CMTM1, ZSCAN2, RNF208, EML3, NARF, CHADL, PLCG1, SLC12A9, FAM3D, PDGFB,
SEMA6C, FAAP100, PPP1R35, FNDC11, GDPD3, EPOR, MFNG, COL18A1, TMEM94, DNAJC4, YJU2B, GMPR, OSBPL7, NYAP1, PCGF2, ROBO4, HDAC7, ADAM15, HYI, ETNK2, DOCK6, SLC16A11, DAB2IP, DUSP8P5, ARHGAP27,
CACNB3, SGSH, WSCD1, TLE2, TMEM79, FAM171A1, FAM167B, SPINDOC, SNCG, TMEM102, NUP62, SAMD14, PPT2, SPACDR, CLDN15, NEIL1, TMEM39B, CTXN1, CBX2, NANOS3, NAA40, TSPAN14, GALE, SLC9A5, PPM1F,
ZNF428, HES7, GPAA1P1, LYPLA2, ATXN7L3, FOXO6, BMF, PLXNB3, S100A16, PLAAT3, PRR14, PLPP4, TSPEAR, TBC1D22A, DDAH2, TRAF7, PRXL2A, XKR8, INPP5E, NHSL3, MAP3K3, ARL2, RPH3AL, ARMC7, TCEA2,
PNKD, CHKB-CPT1B, HS1BP3, FCGRT, NPDC1, AC255361.1, RAB11FIP3, SIGIRR, PWWP2B, COL27A1, TRIM46, HOXA2, SLC26A11, MAML3, REPIN1, ZNF205, B3GALT4, RP11-322E11.6, VAMP5, EXD3, MTMR9LP, MMP25, SAXO4, C20orf96, CLMB,
MVB12A, CAPN11, HSF1, HIP1R, TECPR1, KHK, ERG, CEL, FGD5, DEAF1, INPP5K, ZNF76, ZNF512B, NAT8B, GIT1, SGSM2, TMEM91, MEX3A, SYNGR2, SULF2, SNCA, KAT2A, ZNF341, GPR143, GIMAP1

Transcription factor: HOXB7 (homeobox B7)
